Organism: Xenopus laevis
Source: Gene Ontology annotations
Aspect: molecular function
Evidence codes: IEA electronic annotation

Genes annotated directly (3):
- pth1r.L: enables, IEA
- crhr1.S: enables, IEA
- pth1r.S: enables, IEA

GO term: parathyroid hormone receptor activity
Combining with parathyroid hormone to initiate a change in cell activity.
Identifier: GO:0004991
Parent terms: is a G protein-coupled receptor activity
